Organism: Homo sapiens
Source: miEAA, NPInter precursor

microRNAs (1):
- hsa-mir-122

microRNA set: RP11-566K11.5
